BI-1347
Homo sapiens, Probes & Drugs

Targets (8):
- CDK8 (cyclin dependent kinase 8): inhibitor; biochemical pActivity 9.11; cellular pActivity 8.15
- CDK11A (cyclin dependent kinase 11A): biochemical pActivity 8.77
- CILK1 (ciliogenesis associated kinase 1): biochemical pActivity 5.62
- AURKB (aurora kinase B): biochemical pActivity 6.09
- FLT3 (fms related receptor tyrosine kinase 3): biochemical pActivity 5.87
- CDK19 (cyclin dependent kinase 19): inhibitor; biochemical pActivity 8.77
- MYLK (myosin light chain kinase): biochemical pActivity 6.28
- CCNC (cyclin C): biochemical pActivity 9.0
